microRNA set: Paqr5
Species: Mus musculus
Database: miEAA, miRTarBase mature

microRNAs (6):
- mmu-miR-1195
- mmu-miR-3089-5p
- mmu-miR-376c-3p
- mmu-miR-5135
- mmu-miR-742-3p
- mmu-miR-804
